Organism: Homo sapiens
Source: Enrichr library Rummagene transcription factors
Set type: gene sets mined from supplementary tables of open-access papers
Resource: https://rummagene.com/

Genes (104):
TNFRSF10C PRKY ABCA12 ZNF561 DDB2 FAS BTG2 PTP4A1 INKA2 ACER2 INPP1 RPS27L CDIP1 PLK2 EFNB1 RNF19B TSKU DCP1B KANK3 NINJ1 APOBEC3B TP53INP1 TRAF4 GADD45A HES2
CDC42SE1 PLK3 RAP2B BLCAP POLH CDKN1A PHLDA3 PRKAB1 TRIAP1 TNFRSF10D TMEM68 KLHDC7A APOBEC3F XPC ZMAT3 LIF ANXA4 PNPO TNFRSF10A EPS8L2 SERTAD1 NUPR1 BAX EI24 GRIN2C
ISCU TMEM63B IKBIP AMZ2 TIGAR CMBL GPR87 CSNK1G1 SULF2 PSTPIP2 DGKA MIMS2 DNAI3 ATF3 DRAM1 APOBEC3G APOBEC3H SERPINE1 CYFIP2 ZNF266 CEL NADSYN1 DUSP14 PRKX BBC3
FDXR MDM2 TNFRSF10B ASCC3 PGF CCNG1 DDIT4 SESN1 SUSD6 LRP1 KLHL30 PHPT1 PRDM1 CD82 CYSRT1 GDF15 PARD6G SESN2 FBXO22 BLOC1S2 PANK1 RRM2B FHL2 APOBEC3D ANKRA2
ZNF562 ZNF385A PPM1D TGFA

Set: PMC5630028-supp Gr.220533.117 Supplemental File S7.xlsx-TP53 Core genes-Unnamed 1 TP53
Study: PMC5630028
